# labyrinthitis

Organism: Danio rerio
Source: Alliance of Genome Resources disease annotations
Evidence codes: IEA electronic annotation

An otitis interna which involves inflammation of the labyrinths.

Associated genes (2):
- ifnlr1 (interferon lambda receptor 1): marker via orthology, IEA based on Il10ra (Rno)
- il10ra (interleukin 10 receptor subunit alpha): marker via orthology, IEA based on Il10ra (Rno)

Identifier: DOID:1468
Synonyms: labyrinthitides
Parent terms: is a otitis interna; is a Otitis
